GO term: medium-chain fatty acid biosynthetic process
Species: Xenopus tropicalis
Database: Gene Ontology annotations
Description: The chemical reactions and pathways resulting in the formation of a medium-chain fatty acid. A medium-chain fatty acid has an aliphatic tail containing 6 to 12 carbons.
Identifier: GO:0051792
Synonyms: medium chain fatty acid biosynthesis; medium chain fatty acid biosynthetic process; medium-chain fatty acid anabolism; medium-chain fatty acid biosynthesis; medium-chain fatty acid formation; medium-chain fatty acid synthesis
Parent terms: is a fatty acid biosynthetic process; is a medium-chain fatty acid metabolic process
Aspect: biological process
Evidence codes: IBA biological aspect of ancestor; IEA electronic annotation

Genes annotated directly (4):
- abhd1 (abhydrolase domain containing 1): involved in, IBA
- abhd2 (abhydrolase domain containing 2): involved in, IBA
- abhd3 (abhydrolase domain containing 3): involved in, IBA
- olah (oleoyl-ACP hydrolase): acts upstream of or within, IEA
